Spontaneous pneumothorax
Homo sapiens, Enrichr library DisGeNET

Set type: genes associated with a disease
Resource: https://www.disgenet.org

Genes (10):
SLC22A3, FLCN, BHD, NFE2L2, HIF1A, HMOX1, COL3A1, ITK, GABPA, TGFB1
